Organism: Homo sapiens
Source: miEAA, NPInter mature

microRNAs (13):
- hsa-miR-20b-3p
- hsa-miR-378c
- hsa-miR-186-3p
- hsa-miR-106b-3p
- hsa-miR-490-3p
- hsa-miR-4782-5p
- hsa-miR-526b-3p
- hsa-miR-219a-5p
- hsa-miR-223-3p
- hsa-miR-106a-3p
- hsa-miR-519d-3p
- hsa-miR-212-5p
- hsa-miR-93-3p

microRNA set: MEIS2
